# NPPA-AS1

Organism: Homo sapiens
Source: miEAA, NPInter mature

microRNAs (14):
- hsa-miR-106a-3p
- hsa-miR-185-3p
- hsa-miR-320b
- hsa-miR-320c
- hsa-miR-320d
- hsa-miR-3529-5p
- hsa-miR-361-3p
- hsa-miR-362-5p
- hsa-miR-379-3p
- hsa-miR-409-5p
- hsa-miR-4306
- hsa-miR-4429
- hsa-miR-4644
- hsa-miR-500b-5p
